ZSCAN4 (zinc finger and SCAN domain containing 4)
Homo sapiens, ChEA3 tissue library, all tissues

Content: genes co-expressed with the factor in samples of this tissue

Co-expressed genes (300):
ZSCAN5B, PRAMEF15, PRAMEF11, PRAMEF25, PRAMEF4, LEUTX, MBD3L3, HNRNPCL2, CTB-25J19.1, PRAMEF5, PRAMEF14, MBD3L2, PRAMEF6, PRAMEF9, TPRX1, PRAMEF22, DUXA, PRAMEF19, KHDC1P1, KLF17, ZNF679, PRAMEF27, HNRNPCL1, PRAMEF17, RP11-554D14.4,
HNRNPCL4, RP11-88I21.1, PRAMEF18, PRSS58, HNRNPCL3, RP11-321E2.13, FOXR1, PRAMEF20, KHDC3L, TRIM53BP, ZNF735, PRAMEF12, RP11-432M8.17, C1DP4, ZNF280A, PRAMEF1, RFPL4A, DPPA5, IL17B, KHDC1L, FAM151A, BRDT, PABPN1L, PKD1L3, MAJIN,
RFPL1, SSU72L2, TRIM53AP, ZNF723, RP11-265D19.6, SSU72L5, ARGFX, C1DP2, ACTL8, RP11-1217F2.22, CCNE1, SPMIP9, ZNF296, TRIM43B, ZIM3, CCNA1, ZP4, ZNF479, BIK, OXT, TRIM43CP, KHDC1, OR8G5, HDGFL1, AC005682.6,
OOEP, SSU72L4, LYPD4, CFAP58, HTR3C, GDF9, DPPA3, RP11-366M4.19, LRRC38, GIP, TRIM60, RP11-432M8.11, RP11-561N12.2, FIGLA, RP11-257K9.8, AC009060.1, NLRP13, MAGEB3, GINS3, NANOGNB, SPMAP2, ZNF728, MSRA, OR8G3, SLC6A5,
DPPA3P2, NLRP4, TAS1R1, SIAH1, H1-7, RFPL2, NAA11, ZP2, HIPK4, DPPA2, CNBD1, COX4I2, PCP4L1, TRIM43, SSX2, ATP5PBP7, TRIM75, FMR1NB, RFPL4AL1, DMRTB1, RP11-748H22.1, TRIM49, RBMY1A1, EOLA2, ATP1B3P1,
RIIAD1, TMEM92, RP11-402P6.12, AC004813.1, SERTAD3, TRIM61, TUBB8P8, RHEBL1, ZNF705EP, H1-8, TLE6, SSX4, SSX4B, DPRX, SERTAD1, PDCL3, LHB, AC073333.1, MFAP1, CDK7, SOX15, ZP1, AURKC, HNRNPA1P8, TRIM51BP,
PRR20C, ALPG, OOSP2, CXorf49, CXorf49B, TUBB8P11, GTF2A1L, RPL10L, CNNM2, GPATCH3, DNMT1, TTC9C, ABCC6P1, HNRNPA3P13, TUBBP5, GPHA2, SAP18, EIF1AD, TOX2, ZNHIT3, TOR1B, TCF24, ZNF716, AC026248.1, RP11-78F17.3,
RP11-24M17.3, ARL4D, FAM90A12, FAM90A24, PARL, OR8B7P, BZW1P2, SSU72L6, TUBB7P, AC008810.1, AL135745.1, MFSD2A, H1-1, MEIKIN, TUBB8P6, TRIM51, NLRP8, DUSP12, SNAPC2, AC010091.1, AF111168.1, TPRXL, YRDC, ALLC, RP11-347H15.5,
RP1-253B10.1, IQCJ, RPL7P35, CTD-2186M15.1, ELOBP2, RP11-102M11.1, C19orf67, RP11-402P6.13, DCDC2, MED19, TEX19, AL136097.1, RPS13, SAXO1, TUBB8P7, ZNF705A, IGHVII-44-2, MAD2L1BP, PHAX, ZNF486, PSMD9, AC013268.3, ALOXE3, ZP3, ATG14,
SLC38A8, GBX2, RSPH10B, RPL36, PIWIL3, AC109486.1, EEF1B2P8, CCDC116, AC226119.4, FBXW12, SKOR1, RPL19P11, SPESP1, C14orf119, ZNF534, C19orf53, EXOC3L2, CCNB1, RPL23AP87, KDM4E, NLRP11, SPDYC, HHLA2, PLPP2, ADAD1,
GTF2A2, RPSAP3, TCEANC, ZNF98, OLA1P3, CLRN1, DCP1A, PAIP1P1, CCDC148, KPNA7, EIF1B, KPTN, COX7B2, EIF4E1B, PDRG1, TFIP11, TCF23, ZNF675, MYO1H, FTLP14, ATG101, FRAT2, TIMM8A, LDHC, GSC,
SH2D4B, YPEL5, BCL2L2-PABPN1, TRIM49D2, AKAP8, RNF125, PDCL, TRIML2, RP11-98D18.7, TECTA, RPL11P5, FBXL12, TXNL4B, THAP11, MEIOC, OTX2, PABIR3, RP11-296E7.1, MEIOSIN, RP11-419N10.5, RP11-680E19.1, PNLDC1, TMEM252, ASS1P11, CTC-498M16.3
